Organism: Homo sapiens
Source: Harmonizome dataset GlyGen Glycosylated Proteins
Set type: glycan
Association: protein-ligand (chemical) associations curated from protein association studies
Measurement: association by literature curation

Genes (19):
- C5 (complement C5)
- TRPC6 (transient receptor potential cation channel subfamily C member 6)
- MMRN1 (multimerin 1)
- SERPINA6 (serpin family A member 6)
- PPP6R3 (protein phosphatase 6 regulatory subunit 3)
- ACE2 (angiotensin converting enzyme 2)
- MAST1 (microtubule associated serine/threonine kinase 1)
- MERTK (MER proto-oncogene, tyrosine kinase)
- NAV2 (neuron navigator 2)
- IGHA2 (immunoglobulin heavy constant alpha 2 (A2m marker))
- IGHG1 (immunoglobulin heavy constant gamma 1 (G1m marker))
- KLK3 (kallikrein related peptidase 3)
- IGHM (immunoglobulin heavy constant mu)
- MEGF8 (multiple EGF like domains 8)
- CRYBG1 (crystallin beta-gamma domain containing 1)
- C2 (complement C2)
- IGHG2 (immunoglobulin heavy constant gamma 2 (G2m marker))
- EPG5 (ectopic P-granules 5 autophagy tethering factor)
- SERPING1 (serpin family G member 1)

Set: G12580WI
Link: https://glygen.org/glycan/G12580WI
